Signature: Lymphoma_Rosenwald02_17genes
Species: Homo sapiens
Database: GeneSigDB
Description: Table 2. Use of Gene Expression Profiles to Predict Outcome for Patients with Diffuse Large B-Cell Lymphoma
Tissue: Lymphoma
Study organism: Human
Platform: Custom cDNA Array
Source paper: PMID 12075054, Table21

Genes (15):
- ACTN1 (actinin alpha 1)
- BCL6 (BCL6 transcription repressor)
- BMP6 (bone morphogenetic protein 6)
- COL3A1 (collagen type III alpha 1 chain)
- FN1 (fibronectin 1)
- GCSAM (germinal center associated signaling and motility)
- GNL3 (G protein nucleolar 3)
- HLA-DPA1 (major histocompatibility complex, class II, DP alpha 1)
- HLA-DQA1 (major histocompatibility complex, class II, DQ alpha 1)
- HLA-DRA (major histocompatibility complex, class II, DR alpha)
- NPM3 (nucleophosmin/nucleoplasmin 3)
- PIEZO1 (piezo type mechanosensitive ion channel component 1 (Er blood group))
- PLAU (plasminogen activator, urokinase)
- PPBP (pro-platelet basic protein)
- SERPINA9 (serpin family A member 9)
